NDUFS1 (Homo sapiens): relations recorded in curated interaction databases

NDUFS1 interacts with AARS2 (BioGRID) [PMID 34079125]; ABCD1 (BioGRID) [PMID 31536960]; ACAD9 (BioGRID) [PMID 32877691]; ACAP2 (IntAct/BioGRID) [PMID 27173435]; ACTB (BioGRID) [PMID 31536960]; AFG3L2 (BioGRID) [PMID 26344197]; AIFM1 (IntAct/BioGRID) [PMID 29568061]; AMBRA1 (BioGRID) [PMID 30166453]; ANKRD34C (BioGRID) [PMID 31536960]; APEX1 (BioGRID) [PMID 28986522]; APOE (BioGRID) [PMID 31536960]; APOO (BioGRID) [PMID 32877691]; APP (BioGRID) [PMID 31536960]; ARMCX2 (BioGRID) [PMID 31536960]; ARMCX3 (BioGRID) [PMID 31536960]; ARRB1 (IntAct) [PMID 17620599]; ASPH (BioGRID) [PMID 31536960]; ASXL1 (BioGRID) [PMID 36180891]; ASXL2 (BioGRID) [PMID 36180891]; ASXL3 (BioGRID) [PMID 36180891]; ATP1A1 (BioGRID) [PMID 26344197]; ATP1B1 (BioGRID) [PMID 26344197]; ATP1B3 (BioGRID) [PMID 26344197]; ATP2A2 (BioGRID) [PMID 31536960]; ATP5F1B (BioGRID) [PMID 22939629, 31536960].
NDUFS1 interacts with ATP5F1C (BioGRID) [PMID 22939629, 31536960]; ATP5PB (BioGRID) [PMID 26344197]; ATP6V0D1 (BioGRID) [PMID 26344197]; ATP6V1A (BioGRID) [PMID 31536960]; ATP6V1B2 (BioGRID) [PMID 31536960]; AUH (BioGRID) [PMID 32877691]; AURKAIP1 (IntAct/BioGRID) [PMID 29568061]; BCKDHA (BioGRID) [PMID 31536960]; BCKDHB (BioGRID) [PMID 31536960]; BIRC3 (BioGRID) [PMID 30948266]; BMPR1A (BioGRID) [PMID 27684187]; BOD1 (IntAct) [PMID 32814053]; BRME1 (IntAct) [PMID 32814053]; BTK (IntAct/BioGRID) [PMID 21080425]; C15orf48 (BioGRID) [PMID 27499296]; C1QBP (BioGRID) [PMID 32877691]; C1QTNF9 (IntAct/BioGRID) [PMID 23414517]; C8orf82 (BioGRID) [PMID 32877691]; C9orf78 (BioGRID) [PMID 35241646]; CANX (BioGRID) [PMID 31536960]; CASP3 (BIND/BioGRID) [PMID 15186778]; CAVIN1 (BioGRID) [PMID 31536960]; CCDC120 (IntAct/BioGRID) [PMID 28514442]; CCDC90B (BioGRID) [PMID 32877691]; CD177 (IntAct) [PMID 21193407].
NDUFS1 interacts with CDC42 (BioGRID) [PMID 31871319]; CFTR (IntAct/BioGRID) [PMID 26618866, 36012204]; CHCHD1 (BioGRID) [PMID 32877691]; CISD3 (BioGRID) [PMID 27499296]; CLPB (BioGRID) [PMID 32877691]; CLPP (BioGRID) [PMID 32628020]; CLTC (BioGRID) [PMID 26344197]; COA3 (BioGRID) [PMID 31536960]; COG8 (IntAct) [PMID 32814053]; COMT (BioGRID) [PMID 31536960]; COQ9 (BioGRID) [PMID 27499296]; CORO1C (BioGRID) [PMID 31536960]; COX14 (IntAct/BioGRID) [PMID 29568061]; COX15 (IntAct/BioGRID) [PMID 29128334, 32877691]; COX4I1 (IntAct/BioGRID) [PMID 29568061, 31536960, 34079125]; COX6B1 (BioGRID) [PMID 27499296]; COX7A1 (IntAct) [PMID 32814053]; COX7A2 (BioGRID) [PMID 31536960]; COX7A2L (BioGRID) [PMID 31536960]; COX7C (BioGRID) [PMID 31536960]; COX8A (BioGRID) [PMID 34079125]; CPNE8 (BioGRID) [PMID 26344197]; CPT1A (BioGRID) [PMID 22939629, 31536960]; CRYZ (BioGRID) [PMID 32877691]; CS (BioGRID) [PMID 32877691, 34079125].
NDUFS1 interacts with CUL3 (IntAct/BioGRID) [PMID 21145461, 35563538]; CYC1 (BioGRID) [PMID 31536960]; DDX28 (BioGRID) [PMID 32877691]; DDX39B (BioGRID) [PMID 35973989]; DELE1 (IntAct) [PMID 32814053]; DHX30 (BioGRID) [PMID 32877691]; DIABLO (BioGRID) [PMID 32877691]; DNAJA3 (BioGRID) [PMID 33957083]; DNAJC15 (BioGRID) [PMID 33957083]; DNAJC19 (BioGRID) [PMID 33957083]; DNAJC28 (BioGRID) [PMID 33957083]; DNAJC30 (BioGRID) [PMID 33961781]; DNAJC4 (BioGRID) [PMID 33957083]; DPP4 (BioGRID) [PMID 34709727]; DPYSL5 (IntAct) [PMID 32814053]; E2F3 (IntAct) [PMID 22157815]; ECE2 (IntAct) [PMID 23455924]; ECSIT (IntAct/BioGRID) [PMID 24344204]; EEF1AKMT4 (IntAct) [PMID 23455924]; EEF1AKMT4-ECE2 (IntAct) [PMID 23455924]; EGFR (BioGRID) [PMID 24797263]; EGLN3 (BioGRID) [PMID 26972000]; EHBP1 (IntAct/BioGRID) [PMID 27173435]; EMC1 (BioGRID) [PMID 27342126]; EMC2 (BioGRID) [PMID 27342126, 31536960].
NDUFS1 interacts with EMC4 (BioGRID) [PMID 31536960]; EMC8 (BioGRID) [PMID 31536960]; EPHA5 (IntAct/BioGRID) [PMID 35384245]; ESR1 (IntAct/BioGRID) [PMID 31527615]; EXD2 (BioGRID) [PMID 32877691]; EZH2 (BioGRID) [PMID 36517590]; FAM110D (BioGRID) [PMID 33961781]; FAM135B (IntAct) [PMID 32814053]; FANCD2 (BioGRID) [PMID 31180492]; FASTKD2 (BioGRID) [PMID 32877691]; FASTKD3 (IntAct/BioGRID) [PMID 20869947, 32877691]; FASTKD5 (BioGRID) [PMID 32877691]; FBP1 (BioGRID) [PMID 32041737]; FBXO6 (BioGRID) [PMID 22268729]; FGFR1OP2 (IntAct/BioGRID) [PMID 26496610]; FHIP1B (IntAct) [PMID 34882091]; FHIP2B (IntAct) [PMID 34882091]; GATD3 (BioGRID) [PMID 32877691]; GDI1 (IntAct/BioGRID) [PMID 27173435]; GFM1 (BioGRID) [PMID 32877691]; GFM2 (BioGRID) [PMID 32877691]; GNB2 (BioGRID) [PMID 26344197]; GOLT1B (IntAct/BioGRID) [PMID 26496610]; GPAA1 (IntAct/BioGRID) [PMID 27173435]; GRSF1 (BioGRID) [PMID 29395067, 32877691].
NDUFS1 interacts with GSK3B (BioGRID) [PMID 30711629]; HADHA (BioGRID) [PMID 31536960]; HADHB (BioGRID) [PMID 31536960]; HAUS7 (IntAct) [PMID 32814053]; HINT2 (BioGRID) [PMID 32877691]; HK1 (BioGRID) [PMID 31536960]; HLA-B (IntAct) [PMID 17353931]; HMOX2 (BioGRID) [PMID 31536960]; HNF4A (BIND) [PMID 14988562]; HOXC9 (IntAct/BioGRID) [PMID 28514442]; HSCB (IntAct/BioGRID) [PMID 28380382, 33957083]; HSFY1 (IntAct/BioGRID) [PMID 25036637, 28514442]; HSFY2 (IntAct/BioGRID) [PMID 25036637, 28514442]; HSP90B1 (BioGRID) [PMID 31536960]; HSPA9 (BioGRID) [PMID 33957083]; HSPD1 (IntAct/BioGRID) [PMID 29568061]; HTRA2 (IntAct/BioGRID) [PMID 31617661]; HTT (IntAct) [PMID 17500595, 32814053]; IMMP1L (IntAct/BioGRID) [PMID 31617661]; IMMP2L (IntAct/BioGRID) [PMID 31617661]; IMMT (BioGRID) [PMID 31536960]; INS (BioGRID) [PMID 32457219]; ITFG1 (BioGRID) [PMID 25437307]; KAT6A (BioGRID) [PMID 36180891]; KDF1 (BioGRID) [PMID 32239614].
NDUFS1 interacts with KDM1A (BioGRID) [PMID 23455924]; KIAA0408 (IntAct) [PMID 32814053]; KIF14 (BioGRID) [PMID 31586073]; KIF1B (IntAct) [PMID 32814053]; KLF5 (IntAct) [PMID 32814053]; KNDC1 (BioGRID) [PMID 33961781]; LACTB (BioGRID) [PMID 31536960]; LAMTOR2 (BioGRID) [PMID 31536960]; LARP4B (IntAct) [PMID 32814053]; LMNB1 (BioGRID) [PMID 35271311]; LONP1 (BioGRID) [PMID 31536960, 32877691]; LRPPRC (BioGRID) [PMID 31536960, 32877691]; LRRC59 (BioGRID) [PMID 31536960]; LRRC61 (IntAct) [PMID 32814053]; LRRK2 (IntAct) [PMID 31046837]; MALAT1 (BioGRID) [PMID 28973437]; MAPT (IntAct) [PMID 35063084]; MAX (BIND) [PMID 12808131]; MBOAT7 (IntAct/BioGRID) [PMID 27173435]; MCCC2 (BioGRID) [PMID 31536960]; MCM2 (BioGRID) [PMID 25963833]; MCU (BioGRID) [PMID 32877691]; MCUB (BioGRID) [PMID 32877691]; MCUR1 (BioGRID) [PMID 32877691]; MDH2 (BioGRID/HPRD) [PMID 6439716, 32877691].
NDUFS1 interacts with MDM2 (BioGRID) [PMID 30879903]; METTL15 (BioGRID) [PMID 32877691]; METTL17 (BioGRID) [PMID 32877691]; METTL27 (IntAct) [PMID 32814053]; METTL2A (IntAct/BioGRID) [PMID 28514442]; MGST3 (IntAct) [PMID 29568061]; MIF (BioGRID) [PMID 35271311]; MMGT1 (IntAct/BioGRID) [PMID 26496610, 27342126]; MRM1 (BioGRID) [PMID 29568061]; MRPL11 (BioGRID) [PMID 32877691]; MRPL13 (BioGRID) [PMID 22939629]; MRPL58 (IntAct/BioGRID) [PMID 20186120, 32877691]; MRPS12 (BioGRID) [PMID 32877691]; MRPS26 (BioGRID) [PMID 32877691]; MRRF (BioGRID) [PMID 32877691]; MT-CO2 (BioGRID) [PMID 26344197, 31536960]; MT-ND1 (IntAct/BioGRID) [PMID 19688755, 26344197]; MT-ND4 (IntAct) [PMID 19688755]; MTCH1 (BioGRID) [PMID 26344197]; MTCH2 (BioGRID) [PMID 26344197, 31536960]; MTERF3 (BioGRID) [PMID 32877691]; MTFMT (BioGRID) [PMID 32877691]; MTG1 (BioGRID) [PMID 32877691]; MTG2 (BioGRID) [PMID 32877691]; MTIF2 (BioGRID) [PMID 32877691].
NDUFS1 interacts with MTIF3 (BioGRID) [PMID 32877691]; MTNAP1 (BioGRID) [PMID 32877691]; MTRES1 (BioGRID) [PMID 32877691]; MTRF1 (BioGRID) [PMID 32877691]; MTRF1L (BioGRID) [PMID 32877691]; MTRFR (BioGRID) [PMID 32877691]; MTX1 (BioGRID) [PMID 31536960]; MYC (BIND/IntAct/BioGRID) [PMID 12808131, 17314511, 29467282]; MYL12A (BioGRID) [PMID 31536960]; NBR1 (BioGRID) [PMID 33545068]; NDUFA1 (BioGRID) [PMID 33961781]; NDUFA10 (IntAct) [PMID 19688755]; NDUFA11 (IntAct/BioGRID) [PMID 19688755, 24344204]; NDUFA12 (IntAct/BioGRID) [PMID 19688755, 22939629, 24344204]; NDUFA13 (IntAct/BioGRID) [PMID 19688755, 24344204]; NDUFA2 (IntAct) [PMID 19688755]; NDUFA3 (BioGRID) [PMID 31536960]; NDUFA4 (IntAct/BioGRID) [PMID 19688755, 27499296]; NDUFA5 (IntAct/BioGRID) [PMID 19688755, 31536960]; NDUFA6 (IntAct/BioGRID) [PMID 12611891, 19688755, 31536960]; NDUFA7 (IntAct/BioGRID) [PMID 19688755, 33961781]; NDUFA8 (IntAct/BioGRID) [PMID 19688755, 26186194, 28514442, 31536960, 33961781]; NDUFA9 (IntAct/BioGRID) [PMID 19688755, 22939629, 24344204, 26344197, 27173435, 31536960 and 1 more]; NDUFAB1 (BioGRID) [PMID 35831314]; NDUFAF1 (IntAct/BioGRID) [PMID 24344204].
NDUFS1 interacts with NDUFB10 (IntAct/BioGRID) [PMID 19688755, 22939629, 26344197, 31536960]; NDUFB11 (IntAct/BioGRID) [PMID 19688755, 28514442, 33961781]; NDUFB3 (IntAct/BioGRID) [PMID 19688755, 33961781]; NDUFB5 (IntAct/BioGRID) [PMID 19688755, 22939629, 26344197, 31536960]; NDUFB7 (IntAct) [PMID 19688755]; NDUFB8 (IntAct) [PMID 19688755]; NDUFB9 (IntAct/BioGRID) [PMID 19688755, 22939629, 31536960]; NDUFC2 (IntAct) [PMID 19688755]; NDUFS2 (IntAct/BioGRID) [PMID 19688755, 22939629, 26344197, 31536960, 35831314]; NDUFS3 (IntAct/BioGRID) [PMID 19688755, 24344204, 26186194, 26344197, 27499296, 28514442 and 3 more]; NDUFS4 (IntAct/BioGRID) [PMID 19688755, 24344204, 26344197]; NDUFS5 (IntAct/BioGRID) [PMID 19688755, 24344204, 31536960, 33961781]; NDUFS6 (IntAct/BioGRID) [PMID 19688755, 24344204, 28514442, 31536960, 33961781]; NDUFS7 (IntAct/BioGRID) [PMID 19688755, 22939629, 24344204, 31536960, 33961781]; NDUFS8 (IntAct/BioGRID) [PMID 19688755, 22939629, 31536960]; NDUFV1 (IntAct/BioGRID) [PMID 19688755, 22939629, 24344204, 26344197, 31536960]; NDUFV2 (IntAct/BioGRID) [PMID 19688755, 22939629, 24344204, 26344197, 31536960, 33961781]; NDUFV3 (IntAct/BioGRID) [PMID 19688755, 22939629, 33961781]; NEK4 (IntAct/BioGRID) [PMID 25798074]; NEUROD1 (IntAct) [PMID 32814053]; NGRN (BioGRID) [PMID 32877691]; NIPSNAP1 (BioGRID) [PMID 31536960]; NNT (BioGRID) [PMID 31536960]; NOA1 (IntAct) [PMID 19103604]; NR2C2 (BioGRID) [PMID 30463901].
NDUFS1 interacts with NR3C1 (BioGRID) [PMID 31182584]; NTRK1 (BioGRID) [PMID 25921289]; OGDH (BioGRID) [PMID 31536960]; OMA1 (IntAct/BioGRID) [PMID 31617661]; OPA1 (BioGRID) [PMID 22939629]; OSMR (IntAct) [PMID 32807793]; OTC (BioGRID) [PMID 32877691]; OTULIN (BioGRID) [PMID 36398858]; P4HA1 (BioGRID) [PMID 31536960]; P4HB (BioGRID) [PMID 31536960]; PAK4 (IntAct/BioGRID) [PMID 32707033]; PARL (IntAct/BioGRID) [PMID 31617661]; PCCB (BioGRID) [PMID 31536960]; PCMT1 (IntAct) [PMID 32814053]; PDHA1 (BioGRID) [PMID 31536960, 34079125]; PDHB (BioGRID) [PMID 31536960]; PDK1 (IntAct/BioGRID) [PMID 29568061]; PHB1 (BioGRID) [PMID 27025967, 31536960]; PHB2 (BioGRID) [PMID 31536960]; PIGS (IntAct/BioGRID) [PMID 27173435]; PINK1 (BioGRID) [PMID 31300519]; PLEKHA4 (BioGRID) [PMID 31091453]; PML (IntAct/BioGRID) [PMID 28514442, 30833792, 33961781]; PMPCA (BioGRID) [PMID 32877691]; PMPCB (BioGRID) [PMID 32877691].
NDUFS1 interacts with PON2 (BioGRID) [PMID 31536960]; POR (BioGRID) [PMID 31536960]; PRC1 (BioGRID) [PMID 31586073]; PRKN (BioGRID) [PMID 35509820]; PRNP (BioGRID) [PMID 36543142]; RAB5B (BioGRID) [PMID 22939629]; RAB5C (IntAct/BioGRID) [PMID 26496610]; RAB5IF (BioGRID) [PMID 31536960]; RAB7A (IntAct/BioGRID) [PMID 26496610]; RAC1 (BioGRID) [PMID 31871319]; RAC2 (BioGRID) [PMID 31871319]; RCN2 (BioGRID) [PMID 31536960]; RECQL4 (BioGRID) [PMID 29229926]; RHOA (BioGRID) [PMID 31871319]; RHOB (BioGRID) [PMID 31871319]; RHOBTB2 (BioGRID) [PMID 31871319]; RHOD (BioGRID) [PMID 31871319]; RHOG (BioGRID) [PMID 31871319]; RHOH (BioGRID) [PMID 31871319]; RHOJ (BioGRID) [PMID 31871319]; RHOT2 (BioGRID) [PMID 22939629]; RHOU (BioGRID) [PMID 31871319]; RMND1 (BioGRID) [PMID 32877691]; RND2 (BioGRID) [PMID 31871319]; RNF113A (BioGRID) [PMID 35819319].
NDUFS1 interacts with RNF2 (BioGRID) [PMID 24457600]; RPL27 (BioGRID) [PMID 22939629]; RPS15 (BioGRID) [PMID 26344197]; RPUSD3 (BioGRID) [PMID 32877691]; RPUSD4 (BioGRID) [PMID 32877691]; RYBP (IntAct) [PMID 34316702]; SCO1 (IntAct/BioGRID) [PMID 29568061]; SDHB (BioGRID) [PMID 22939629, 26344197]; SEC24C (BioGRID) [PMID 22939629]; SFXN1 (IntAct/BioGRID) [PMID 29568061]; SIRT4 (IntAct) [PMID 25525879]; SIRT7 (BioGRID) [PMID 22586326]; SLC25A1 (BioGRID) [PMID 27684187]; SLC25A12 (BioGRID) [PMID 32877691]; SLC25A3 (BioGRID) [PMID 26344197]; SLC25A51 (BioGRID) [PMID 32877691]; SLIRP (BioGRID) [PMID 32877691]; SOAT1 (IntAct/BioGRID) [PMID 27173435, 29128334]; SSBP1 (IntAct/BioGRID) [PMID 22453275, 32877691]; STIP1 (BioGRID) [PMID 33239621]; STOM (IntAct/BioGRID) [PMID 27173435]; STX12 (BioGRID) [PMID 22939629]; SURF1 (BioGRID) [PMID 32877691]; TACO1 (BioGRID) [PMID 32877691]; TAF1 (BIND) [PMID 12808131].
NDUFS1 interacts with TAFA3 (IntAct/BioGRID) [PMID 28514442]; TBL2 (BioGRID) [PMID 31536960]; TBRG4 (BioGRID) [PMID 32877691]; TCTN3 (IntAct/BioGRID) [PMID 26638075]; TECR (BioGRID) [PMID 26344197]; TEFM (BioGRID) [PMID 32877691]; TFAM (IntAct/BioGRID) [PMID 22453275, 32877691]; THAP3 (IntAct) [PMID 32814053]; TIMM29 (BioGRID) [PMID 32877691]; TMEM126B (BioGRID) [PMID 22939629]; TMEM70 (BioGRID) [PMID 32877691]; TMPO (BioGRID) [PMID 28902428]; TMPRSS4 (BioGRID) [PMID 34709727]; TNFAIP3 (BioGRID) [PMID 19615732]; TNIK (IntAct) [PMID 31413325]; TNIP2 (BioGRID) [PMID 27609421]; TNIP3 (IntAct) [PMID 19615732]; TOLLIP (BioGRID) [PMID 33545068]; TOMM22 (BioGRID) [PMID 31536960]; TOMM40 (BioGRID) [PMID 26344197, 31536960]; TOMM5 (BioGRID) [PMID 31536960]; TPP1 (BioGRID) [PMID 31536960]; TRIM25 (BioGRID) [PMID 29117863]; TRIM67 (BioGRID) [PMID 36215168]; TRMT61B (IntAct/BioGRID) [PMID 29568061].
NDUFS1 interacts with TRUB2 (BioGRID) [PMID 32877691]; TSFM (BioGRID) [PMID 32877691]; TUFM (BioGRID) [PMID 31536960, 32877691]; UBC (BioGRID) [PMID 16196087]; UQCRB (BioGRID) [PMID 26344197]; UQCRC1 (BioGRID) [PMID 31536960]; UQCRC2 (BioGRID) [PMID 26344197, 31536960]; UQCRH (BioGRID) [PMID 31536960]; UQCRQ (BioGRID) [PMID 31536960]; USP11 (BioGRID) [PMID 36490346]; VAPA (IntAct/BioGRID) [PMID 26344197, 26496610]; VCAM1 (IntAct/BioGRID) [PMID 19738201, 22623428]; VCP (BioGRID) [PMID 31536960]; VDAC1 (IntAct/BioGRID) [PMID 29128334, 31536960]; VDAC2 (BioGRID) [PMID 31536960]; VDAC3 (BioGRID) [PMID 31536960]; VWA8 (BioGRID) [PMID 32877691]; WDR5 (BioGRID) [PMID 33022573]; WFS1 (IntAct/BioGRID) [PMID 31536960, 32814053]; ZNF598 (BioGRID) [PMID 28685749]; ZNF782 (BioGRID) [PMID 31536960]; ZRANB1 (BioGRID) [PMID 35944360].
NDUFS1 is affected by FAD (IntAct) [PMID 14681455, 16756485, 16828051, 24344204, 30030361]; FMN(3-) (IntAct) [PMID 14681455, 16756485, 16828051, 24344204, 30030361]; Fe2S2 iron-sulfur cluster (IntAct) [PMID 14681455, 16756485, 16828051, 24344204, 30030361]; Fe4S4 iron-sulfur cluster (IntAct) [PMID 14681455, 16756485, 16828051, 24344204, 30030361]; iron-sulfur cluster (IntAct) [PMID 14681455, 16756485, 16828051, 24344204, 30030361].
NDUFS1 is in a complex with MT-ND1 (IntAct/CORUM) [PMID 12611891, 14681455, 16756485, 16828051, 24344204, 30030361]; MT-ND2 (IntAct/CORUM) [PMID 12611891, 14681455, 16756485, 16828051, 24344204, 30030361]; MT-ND3 (IntAct/CORUM) [PMID 12611891, 14681455, 16756485, 16828051, 24344204, 30030361]; MT-ND4 (IntAct) [PMID 14681455, 16756485, 16828051, 24344204, 30030361]; MT-ND4L (IntAct/CORUM) [PMID 12611891, 14681455, 16756485, 16828051, 24344204, 30030361]; MT-ND5 (IntAct/CORUM) [PMID 12611891, 14681455, 16756485, 16828051, 24344204, 30030361]; MT-ND6 (IntAct/CORUM) [PMID 12611891, 14681455, 16756485, 16828051, 24344204, 30030361]; NDUFA1 (IntAct/CORUM) [PMID 12611891, 14681455, 16756485, 16828051, 24344204, 30030361]; NDUFA10 (IntAct/CORUM) [PMID 12611891, 14681455, 16756485, 16828051, 17438127, 24344204 and 1 more]; NDUFA11 (IntAct/CORUM) [PMID 12611891, 14681455, 15317750, 16756485, 16828051, 24344204 and 1 more]; NDUFA12 (IntAct/CORUM) [PMID 12611891, 14681455, 15317750, 16756485, 16828051, 24344204 and 1 more]; NDUFA13 (IntAct/CORUM) [PMID 12611891, 14681455, 15317750, 16756485, 16828051, 24344204 and 1 more]; NDUFA2 (IntAct/CORUM) [PMID 12611891, 14681455, 15317750, 16756485, 16828051, 24344204 and 1 more]; NDUFA3 (IntAct/CORUM) [PMID 12611891, 14681455, 16756485, 16828051, 24344204, 30030361]; NDUFA4 (CORUM) [PMID 12611891]; NDUFA5 (IntAct/CORUM) [PMID 12611891, 14681455, 15317750, 16756485, 16828051, 24344204 and 1 more]; NDUFA6 (IntAct/CORUM) [PMID 12611891, 14681455, 16756485, 16828051, 24344204, 30030361]; NDUFA7 (IntAct/CORUM) [PMID 12611891, 14681455, 15317750, 16756485, 16828051, 24344204 and 1 more]; NDUFA8 (IntAct/CORUM) [PMID 12611891, 14681455, 16756485, 16828051, 24344204, 30030361]; NDUFA9 (IntAct/CORUM) [PMID 12611891, 14681455, 16756485, 16828051, 17438127, 24344204 and 1 more]; NDUFAB1 (IntAct/CORUM) [PMID 12611891, 14681455, 16756485, 16828051, 24344204, 30030361]; NDUFB1 (IntAct/CORUM) [PMID 12611891, 14681455, 16756485, 16828051, 24344204, 30030361]; NDUFB10 (IntAct/CORUM) [PMID 12611891, 14681455, 16756485, 16828051, 24344204, 30030361]; NDUFB11 (IntAct/CORUM) [PMID 12611891, 14681455, 16756485, 16828051, 24344204, 30030361]; NDUFB2 (IntAct/CORUM) [PMID 12611891, 14681455, 16756485, 16828051, 24344204, 30030361].
NDUFS1 is in a complex with NDUFB3 (IntAct/CORUM) [PMID 12611891, 14681455, 16756485, 16828051, 24344204, 30030361]; NDUFB4 (IntAct/CORUM) [PMID 12611891, 14681455, 16756485, 16828051, 24344204, 30030361]; NDUFB5 (IntAct/CORUM) [PMID 12611891, 14681455, 16756485, 16828051, 24344204, 30030361]; NDUFB6 (IntAct/CORUM) [PMID 12611891, 14681455, 16756485, 16828051, 24344204, 30030361]; NDUFB7 (IntAct/CORUM) [PMID 12611891, 14681455, 16756485, 16828051, 24344204, 30030361]; NDUFB8 (IntAct/CORUM) [PMID 12611891, 14681455, 16756485, 16828051, 17438127, 24344204 and 1 more]; NDUFB9 (IntAct/CORUM) [PMID 12611891, 14681455, 16756485, 16828051, 24344204, 30030361]; NDUFC1 (IntAct/CORUM) [PMID 12611891, 14681455, 16756485, 16828051, 24344204, 30030361]; NDUFC2 (IntAct/CORUM) [PMID 12611891, 14681455, 16756485, 16828051, 24344204, 30030361]; NDUFS2 (IntAct/CORUM) [PMID 12611891, 14681455, 15317750, 16756485, 16828051, 17438127 and 2 more]; NDUFS3 (IntAct/CORUM) [PMID 12611891, 14681455, 15317750, 16756485, 16828051, 24344204 and 1 more]; NDUFS4 (IntAct/CORUM) [PMID 12611891, 14681455, 15317750, 16756485, 16828051, 17438127 and 2 more]; NDUFS5 (IntAct/CORUM) [PMID 12611891, 14681455, 16756485, 16828051, 24344204, 30030361]; NDUFS6 (IntAct/CORUM) [PMID 12611891, 14681455, 15317750, 16756485, 16828051, 17438127 and 2 more]; NDUFS7 (IntAct/CORUM) [PMID 12611891, 14681455, 15317750, 16756485, 16828051, 17438127 and 2 more]; NDUFS8 (IntAct/CORUM) [PMID 12611891, 14681455, 15317750, 16756485, 16828051, 24344204 and 1 more]; NDUFV1 (IntAct/CORUM) [PMID 12611891, 14681455, 15317750, 16756485, 16828051, 17438127 and 2 more]; NDUFV2 (IntAct/CORUM) [PMID 12611891, 14681455, 15317750, 16756485, 16828051, 17438127 and 2 more]; NDUFV3 (IntAct/CORUM) [PMID 12611891, 14681455, 15317750, 16756485, 16828051, 17438127 and 2 more].